Compound: Am 580
Species: Homo sapiens
Database: Probes & Drugs

Targets (13):
- ALDH1A1 (aldehyde dehydrogenase 1 family member A1): biochemical pActivity 4.7
- CYP1A2 (cytochrome P450 family 1 subfamily A member 2): biochemical pActivity 4.5
- CYP26A1 (cytochrome P450 family 26 subfamily A member 1): biochemical pActivity 5.19
- CYP2C19 (cytochrome P450 family 2 subfamily C member 19): biochemical pActivity 4.5
- CYP2C9 (cytochrome P450 family 2 subfamily C member 9): biochemical pActivity 4.8
- CYP3A4 (cytochrome P450 family 3 subfamily A member 4): biochemical pActivity 5.64
- KMT2A (lysine methyltransferase 2A): biochemical pActivity 5.05
- MAPK1 (mitogen-activated protein kinase 1): biochemical pActivity 4.4
- MEN1 (menin 1): biochemical pActivity 5.05
- RARA (retinoic acid receptor alpha): agonist; biochemical pActivity 9.52; cellular pActivity 7.84
- RARB (retinoic acid receptor beta): agonist; biochemical pActivity 8.07; cellular pActivity 7.88
- RARG (retinoic acid receptor gamma): agonist; biochemical pActivity 7.89; cellular pActivity 7.89
- TSHR (thyroid stimulating hormone receptor): biochemical pActivity 5.1
